Organism: Mus musculus
Source: miEAA, NPInter mature

microRNAs (22):
mmu-miR-210-3p, mmu-miR-6339, mmu-miR-18a-5p, mmu-miR-22-3p, mmu-miR-10a-5p, mmu-miR-211-5p, mmu-miR-18b-5p, mmu-miR-10b-5p, mmu-miR-486a-5p, mmu-miR-299b-3p, mmu-miR-7670-3p, mmu-miR-7003-5p, mmu-miR-147-3p, mmu-miR-1a-3p, mmu-miR-339-5p, mmu-miR-1298-5p, mmu-miR-708-5p, mmu-miR-28a-5p, mmu-miR-204-5p, mmu-miR-299a-5p, mmu-miR-491-5p, mmu-miR-206-3p

microRNA set: 1500004A13Rik
